Organism: Canis lupus familiaris
Source: Gene Ontology annotations
Aspect: cellular component
Evidence codes: IBA biological aspect of ancestor; IEA electronic annotation

Genes annotated directly (1):
- LBR (lamin B receptor): is active in, IBA; IEA | located in, IEA

Genes annotated directly: is active in, IBA | located in, IEA (5):
ATP1B4, DPY19L2, SIRT1, TERB2, TMEM120B

Genes annotated directly: located in, IEA (30):
DPY19L1, DPY19L3, DPY19L4, ERN1, GHRHR, LEMD2, LEMD3, LMNB1, LOC609753, NEMP1, NEMP2, NRM, NUTF2, PLPP6, RNF13, SIGMAR1, SLC75A1, SPAG4, SUN1, SUN2, SUN3, SUN5, TERB1, TM7SF2, TMEM120A,
TMEM201, TMEM43, TMX4, TOR1AIP1, UNC50

GO term: nuclear inner membrane
The inner, i.e. lumen-facing, lipid bilayer of the nuclear envelope.
Identifier: GO:0005637
Synonyms: inner nuclear membrane; nucleus inner membrane
Parent terms: is a organelle inner membrane; is a nuclear membrane
